Gene set: Calciphylaxis
Species: Homo sapiens
Database: Harmonizome dataset DISEASES Text-mining Gene-Disease Association Evidence Scores 2025
Set type: disease
Association: gene-disease associations from automated text-mining of biomedical literature
Measurement: association by text-mining

Genes (96):
PTH MGP AHSG FGF23 ALB TNFRSF11B KL UCMA SPP1 GGCX CASR RUNX2 BGLAP EPO MSX2 ENPP1 ABCC6 CRP BMP2 VKORC1 ALPL PLAT SOST TST TNFSF11
CTH MPST F2 BMP4 SP7 TSTD1 GAS6 ELN SLC34A1 IL6 INS UBIAD1 PHOSPHO1 CBS F3 SERPINC1 TNF IBSP FRG2C FGF7 SQOR REN BMP7 FGF4 PTHLH
FGF10 FGF3 FGF22 FGF16 FGF6 FGF20 FGF8 FGF17 ETHE1 FGF5 FGF18 IL1B SLC34A3 NT5E FGF9 PRTN3 AGT DKK1 TGFB1 SLC20A1 ACP5 ANKH CCDC51 PECAM1 ACE
DAO SLC34A2 APOM PROC SLC20A2 SMCO3 PRRG3 ARSJ NOS3 SUOX ATP12A ATP4A GALNT3 SAMD9 SLC26A1 MEPE DMP1 GC VWF SOX9 IL1A
